Transcription factor: AEBP2 (AE binding protein 2)
Species: Homo sapiens
Database: ChEA3 tissue library, other lower GI
Content: genes co-expressed with the factor in samples of this tissue

Co-expressed genes (300):
PTAR1 LTN1 RBAK PHC3 ZBTB41 ALG10B TMEM106B DNAJB14 ZFYVE16 KLHL7 UBA6 ZBTB44 KLHL28 ZNF441 TRIM23 ZNF780B BCLAF1 CHML AKAP11 SCAF11 ZNF107 CHIC1 HAUS6 NUFIP2 RBM26
CEP85L ATF2 TRIM33 ZNF736 ZNF510 SOCS4 ZNF680 ZNF354C TASOR DCUN1D1 ZBTB11 MTX3 OSBPL8 GNPDA2 MBTD1 ZNF17 SMARCAD1 ZDHHC17 NEDD1 CACUL1 KANSL1L MARCHF7 TAS2R20 ZBTB33 EFCAB7
CCNC MAP3K2 ZNF654 FBXO11 SLC25A40 G2E3 SNX14 DDX6 WDR36 GABPA RNF138 MANEA GEN1 HECTD2 MIB1 SENP6 MIER1 ATRX ETAA1 ZNF770 TAS2R14 BRAF RC3H1 POT1 CASD1
HCFC2 ELMOD2 SMC6 ZNF92 TIGD7 APPBP2 RB1 DIS3 G3BP1 PPIP5K2 APPL1 PCNX4 IREB2 ZNF260 DZIP3 RUFY2 UBE3A CRYZP1 OXR1 STAM2 CLOCK YTHDC2 UBXN7 ERGIC2 MON2
NHLRC2 MYSM1 PRKD3 EPM2AIP1 XPO4 PTPN4 CARNMT1 SMAD5 INTS2 ZNF24 GPR180 KATNAL1 ZNF197 CARF ZNF117 CAPN7 LNPEP FAM13B CPSF6 ATP11C TMEM168 FEZ2 NUP58 DGKH CHD1
HNRNPU PIK3C2A ANGEL2 GTF2A1 KTN1 TMED8 TMEM33 RASA2 RCHY1 MFAP3 CEP120 ERI1 SMAD4 CCNJ N4BP2L2 AFF4 PPP2R5E TRUB1 IPO11 PIAS2 SLC25A36 STYX RP11-526D8.11 RFX3 CBR4
SUV39H2 ZFAND4 MAP4K3 EXOC5 ZNF300 XPO1 TMEM123 ICE2 TRAPPC6B DDHD2 SLC30A7 POLI AC007000.10 ZNF254 GXYLT1 LEMD3 LATS1 ZNF721 ZNF37BP PRPF40A HLTF SLC30A6 JMY FRS2 STAG2
SNX13 ZNF678 ZNF25 BRWD3 ZNF12 SYNCRIP CLK4 PFN1P2 ASB4 IFT80 PTBP2 TOP2B CDH12P2 ZMYM2 HACE1 PDE6C RPRD1A AGL EIF2AK2 MRPL42 LARP4 FPGT BMI1 PURB PAPOLA
ADAM10 SMARCA5 FMR1 RANBP6 ZYG11B ZMYM1 QKI SFPQ TLK1 MOB1B ZFP1 DCAF17 RBM41 KLHL9 TRNT1 USP33 EFCAB13 BAG4 PCMTD1 FBXO30 ITCH NAA16 HS2ST1 SCFD1 MATR3
RASA1 AACSP1 BNIP3P26 DHX36 KLHL24 ZNF624 TNPO1 ATAD1 TIA1 SP3 CNEP1R1 AGPS RP11-64D22.1 TMTC3 RBM27 GPBP1 FAM76B ZBTB6 PLEKHA8 PUS7L MAP4K5 MINDY3 LRRC40 WDR35 MED13
INSL4 TUBE1 LYSMD3 USP45 MSL2 RICTOR DCUN1D4 IPO7 MAP3K7 ZNF644 YOD1 PAN3 RC3H2 DPP8 RANBP2 TRAPPC13 NFAT5 ZNF84 ZDHHC21 CERT1 SMIM13 ZNF81 ZFP28 ZNF709 RPE
CGGBP1 RP11-210N13.1 CBFB ZNF148 UHMK1 RB1CC1 TENT2 FHIP2A NAA30 TOGARAM1 ARL6 NMD3 VPS50 PDIK1L RBM12B ORC2 CUL5 CNOT7 ODR4 DPY19L4 SLC35A5 RP11-474D14.2 TTC14 PRMT3 PABPC4L
